# pharyngeal epithelium

Organism: Danio rerio
Source: FishEnrichr library Phenotype GeneRIF
Set type: genes linked to the term through PubMed papers that mention both

Genes (17):
- atp2b1a (ATPase plasma membrane Ca2+ transporting 1a)
- disp1 (dispatched RND transporter family member 1)
- egr1 (early growth response 1)
- fgf20a (fibroblast growth factor 20a)
- fgf24 (fibroblast growth factor 24)
- fgf8a (fibroblast growth factor 8a)
- fgfr1a (fibroblast growth factor receptor 1a)
- fras1 (Fraser extracellular matrix complex subunit 1)
- gcm2 (GCM transcription factor 2)
- itga8 (integrin subunit alpha 8)
- runx3 (RUNX family transcription factor 3)
- shha (sonic hedgehog signaling molecule a)
- shox (shox homeobox)
- sox9b (SRY-box transcription factor 9b)
- tbx1 (T-box transcription factor 1)
- wnt11 (wingless-type MMTV integration site family, member 11)
- wnt9a (wingless-type MMTV integration site family, member 9A)
